microRNA set: pyrimidine deoxyribonucleotide catabolic process (GO:0009223)
Species: Homo sapiens
Database: miEAA, GO Annotations indirect mature

microRNAs (12):
- hsa-miR-4322
- hsa-miR-18a-3p
- hsa-miR-215-5p
- hsa-miR-320a-3p
- hsa-miR-4296
- hsa-miR-4265
- hsa-miR-3667-3p
- hsa-miR-2861
- hsa-miR-4763-5p
- hsa-miR-192-5p
- hsa-miR-6886-3p
- hsa-miR-938
